# Transport of small molecules

Organism: Rattus norvegicus
Source: Reactome, Enrichment Map gene sets
Note: members projected from human orthologs

Genes (649):
Slc9a5, Best2, Lpl, Slc5a9, Pcsk9, Slc4a9, Slc24a2, Slc2a7, Hdlbp, Slc13a3, Atp7a, Emb, Slc6a20a, Mttp, Slc2a2, Slc6a11, Slc12a7, Heph, Hmox1, Abcg2, Ubb, Slc34a1, Slc16a2, Pln, Unc79,
Atp8b3, Fxyd1, Abca2, Slc16a1, Slc7a5, Asic1, Apoe, Psmc5, Slc5a8, Slc22a5, Abca7, Slc12a1, Atp2b4, Slco1c1, P4hb, Pex19, Atp2a3, Furin, Maip1, Rab11fip2, Slc12a5, Psmd13, Nipal3, Abcc5, Fxyd4,
Rnf185, Scarb1, Gng4, Slc10a6, Abcg8, Psmb6l1, Abcf1, Avp, Cygb, Angptl4, Spg7, Parl, Slc14a1, Raf1, Atp10d, Atp6v0c, Ttyh2, Lcn12, Slc16a3, Psma4, Prkar2b, Apoc2, Sri, Trpc4ap, Apoc3,
Trpv3, Apoc1, Pip, Lrrc8c, Tpcn2, Slc39a3, Pmpca, Fkbp1b, Slc7a8, Slc2a8, Slc45a3, Gltp, Dmtn, Abca8, Ryr2, Trpm5, Abca12, Lmf2, Atp6v1e2, Slc28a3, Arl2, Slc8b1, Camk2d, Erlin2, Psmd14,
Slc3a1, Trdn, Trpm4, Cyb5rl, Apoa5, Slc12a6, Cyb5r4, Slc24a1, Atp11a, Eif2s1, Atp8b2, Slc6a19, Psmc3, Hba1, Arl2bp, Fxyd7, Slc26a2, Slc27a4, Amn, Lcat, Atp6v1c1, Zdhhc8, Slc7a6, Slc17a6, Slc6a1,
Slc2a9, Slc7a1, Slc26a3, Abca9, Tfr2, Asic2, Slc43a2, Trpa1, Slc22a7, Slc39a6, Slc12a3, Trpv2, Psmb5, Slc22a6, Slc29a1, Slc18a1, Lcn2, Slc22a4, Aqp7, Cltc, Ca2, Slco2a1, Abcc9, Slc16a8, Atp6v1g2,
Fgf21, Slc35a3, Slc29a4, Slc9a7, Slc11a2, Slc6a13, Slc22a17, Slc8a2, Trpm8, Slc38a3, Slc27a6, Scnn1a, Vcp, Psma2, Atp1a3, Slc39a1, Slc22a1, Bsnd, Lipg, Esyt1, Slc13a5, Slc6a18, Slc6a3, Slc38a2, Atp6v1c2,
Esyt3, Slc1a3, Trpm3, Skp1, Atp4b, Slc18a2, Abcc6, Tusc3, Slc33a1, Ano9, Ubbl1, Psma5, Slc8a3, Aqp8, Slc2a1, Derl1, Abca6, Fxyd3, Slc35a2, Slc26a1, Tf, Aqp12a, Slc20a1, Mcoln3, Unc80,
Abcc4, Add2, Wwp1, Mylip, Atp2b2, Gpihbp1, Ano8, Slc3a2, Azgp1, Cptp, Afg3l2, Slc1a2, Pltp, Slc4a1, Ano1, Clic2, Slc25a29, Atp2c1, Cul1, Rab11a, Slc4a10, Slco3a1, Atp9b, Slc15a3, Angptl3,
Atp7b, Ftl1, Atp10b, Gnb4, Angptl8, Slc1a4, Best1, Cftr, Slc25a22, Abcc10, Slc24a3, Sgk2, Slc27a1, Slc35c1, Slc50a1, Clcnka, Slc2a10, Slc28a1, Atp6v0b, Sgk1, Slc28a2, Cyb5r1, Trpm6, Abcc3, Atp12a,
Atp10a, Psmd11, Slc1a7, Camk2g, Nalcn, Clcnkb, Atp13a1, Trpm2, Slc31a1, Nipa1, Vldlr, Atp6v1h, Slc38a1, Slc26a7, Slc6a5, Slc60a2b, Nr1h3, Atp6v0a4, Slc26a6, Add3, Abcd1, Erlin1, Esyt2, Tcirg1, Slc36a2,
Lipc, Gnas, Psma1, Atp6v1g3, Ctns, Abca1, Slc26a4, Pex3, Slc9a2, Slc5a3, Atp6v0d1, Slc22a18, Slc44a2, Slc32a1, Abcb4, Atp2a2, Slc35d2, Slc4a8, Lrrc8e, Slc6a12, Ttyh1, Slc6a15, Slco1a4, Slc22a16, Slc1a6,
Nipal1, Clcn4, Micu1, Clca2, Lrrc8b, Slc5a7, Best3, Kcnj11, Aqp4, Slc6a2, Slc14a2, Atp6v1a, Lrrc8a, Slc7a3, Apobr, Slc25a26, Atp11b, Abcg1, Slc35b2, Pcsk6, Asic4, Atp6v1b1, Slc6a14, Slc13a1, Slc29a3,
Slc2a4, Slc66a1, Slc9a9, Slc15a1, Slc34a2, Avpr2, Soat2, Psmd3, Pmpcb, Atp6v1e1, Ubc, Slc35a1, Ano4, Bsg, Slc4a5, Fth1, Vegp2, Psmc2, Ap2m1, Soat1, Abcd2, Atp2c2, Psmb2, Slc4a2, Abcb9,
Atp1b3, Abca5, Slc9a1, Apoc4, Trpc1, Best4, Micu2, Eif2s3, Slc22a2, Gnb1, Slc25a18, Atp6v0a1, Abcg5, Eif2s2, Slc25a10, Myo5b, Stoml2, Ngb, Abcb5, Atp6v0e2, Os9, Asic5, Psmd12, Scnn1g, Rhag,
Atp4a, Slc2a3, Abca3, Slc6a7, Slc16a10, Abcb8, Trpv6, Atp8b1, Slc9a6, Atp13a2, Nr1h2, Gnb3, Prkar2a, Slc43a1, Cubn, Psma7, Gng11, Atp1b2, Clcn1, Scnn1b, Slc44a3, Slc7a9, Gng12, Slc38a4, Slc25a11,
Slc9a4, Ryr1, Asic3, Clca4, Slc30a10, Apoa4, Psma3, Atp6v1b2, Mrs2, Psmc6, Prkar1a, Plekha8, Alb, Trpv5, Cp, Psmb3, Pdzd11, Slc17a1, Ano3, Nedd4l, Nipa2, Atp6v1f, Ca4, Mcu, Trpm7,
Apoa1, Steap4, Psmd6, Slc7a7, Psmc1, Slc2a13, Slc35b3, Rnf5, Ano7, Cln3, Atp9a, Psmc4, Ostm1, Hfe, Rps27a, Clcn5, Lcn1, Abcb6, Slco2b1, Ap2s1, Slc38a5, Apob, Slco4c1, Clcn6, Psmd8,
Gnb2, Slc9a3, Slc25a4, Psmd1, Rhcg, Mcub, Slc41a1, Psmd2, Slc24a4, Slc15a4, Atp13a4, Bmp1, Magt1, Slc4a7, Gng10-ps1, Gng3, Slc26a11, Runx1, Derl3, Erlec1, Atp1a1, Ap2b1, Prkacb, Slc5a2, Slc25a1,
Slc8a1, Derl2, Aqp9, Slc17a8, Atp6v0d2, Psmb1, Slc17a3, Atp8a2, A2m, Abcb1, Atp1a2, Trpv1, Psmb7, Trpc5, Slco1b2, Sgk3, Ftmt, Slc7a10, Trpm1, Ftl1l2, Ano2, Sar1b, Slc6a9, Gng5, Atp11c,
Slc44a1, Add1, Atp1b1, Ca1, Pcsk5, Aqp3, Phb1, Yme1l1, Phb2, Slc29a2, Atp6v0e1, Trpc7, Ttyh3, Atp2a1, Gnb5, Slc24a5, Slc5a6, Lcn9, Slc25a5, Slc44a5, Ldlr, Atp6v1g1, Slc20a2, Slc9a8, Mip,
Abcb7, Abcg4, Lmf1, Slco4a1, Aqp2, Nceh1, Slc22a15, Slc36a4, Slc30a5, Psmb4, Lrrc8d, Ankh, Npc1, Aqp1, Clca1, Mcoln2, Slc1a1, Ireb2, Lipa, Slc12a2, Camk2a, Hbb-b1, Calm3, Nedd8, Slc2a12,
Clcn2, Slc34a3, Cyb5r2, Psmb6, Slc5a1, Npc2, Slc41a2, Slc30a1, Hmox2, Slc22a3, Slc47a1, Clta, Slc13a2, Gng8, Slc36a1, Slc39a14, Slc22a12, Trpc3, Apoa2, Nipal2, Slc4a4, Slc39a2, Abcd3, Slc11a1, Ldlrap1,
Abcc1, Fxyd6, Prkar1b, Ano10, Abcc2, Fbxl5, Slc40a1, Ahcyl2, Psma6, Trpv4, Apod, Atp8b4, Arf1, Slc5a4, Slc26a9, Slc12a4, Mcoln1, Micu3, Slc22a8, Atp2b3, Cybrd1, Slc16a7, Slc5a5, Slc6a6, Mb,
Steap3, Slc35b4, Slc30a8, Ano5, Sel1l, Clcn7, Slc35d1, Prkaca, Slc39a8, Atp13a5, Slc4a3, Atp8a1, Atp6v1d, Tfrc, Slc17a7, Smdt1, Aqp11, Ap2a2, Stom, Slc5a11, Slc39a4, Atp2b1, Rhbg, Atp1a4, Gng7,
Fxyd2, Asph, Ano6, Slc44a4, Slc46a1, Stoml3, Aco1, Trpc4, Cand1, Tpcn1, Slc5a10, Psmd7, Gngt1, Atp6ap1, Slc1a5, Slc13a4, Ap2a1, Nipal4, Aqp5, Camk2b, Slc7a11, Fth1-ps5, Adrm1, Slc5a12

Identifier: 10184055
